# protein polymerization

Organism: Mus musculus
Source: miEAA, miRPathDB GO Biological process mature

microRNAs (4):
- mmu-miR-186-5p
- mmu-miR-1948-3p
- mmu-miR-142a-5p
- mmu-miR-568
